microRNA set: LSP1
Species: Homo sapiens
Database: miEAA, miRTarBase mature

microRNAs (19):
- hsa-miR-1237-5p
- hsa-miR-196a-5p
- hsa-miR-3180
- hsa-miR-3180-3p
- hsa-miR-3196
- hsa-miR-328-5p
- hsa-miR-335-5p
- hsa-miR-3918
- hsa-miR-4488
- hsa-miR-4662a-5p
- hsa-miR-4676-5p
- hsa-miR-4685-5p
- hsa-miR-4697-5p
- hsa-miR-575
- hsa-miR-6781-5p
- hsa-miR-6816-5p
- hsa-miR-6837-5p
- hsa-miR-6858-3p
- hsa-miR-6885-5p
